Organism: Homo sapiens
Source: Harmonizome dataset GeneSigDB Published Gene Signatures
Set type: PubMedID
Association: gene-PubMedID associations by PubMedID of publication reporting gene signature
Measurement: association by data aggregation

Genes (16):
- C1QTNF7 (C1q and TNF related 7)
- SYAP1 (synapse associated protein 1)
- CLPTM1 (CLPTM1 regulator of GABA type A receptor forward trafficking)
- UBA52 (ubiquitin A-52 residue ribosomal protein fusion product 1)
- INPP4B (inositol polyphosphate-4-phosphatase type II B)
- SBNO1 (strawberry notch homolog 1)
- MAPK8 (mitogen-activated protein kinase 8)
- VPS39 (VPS39 subunit of HOPS complex)
- BPHL (biphenyl hydrolase like)
- PIAS1 (protein inhibitor of activated STAT 1)
- MNT (MAX network transcriptional repressor)
- FRS2 (fibroblast growth factor receptor substrate 2)
- DYNLT2 (dynein light chain Tctex-type 2)
- COQ8B (coenzyme Q8B)
- CLEC2D (C-type lectin domain family 2 member D)
- ZNF558 (zinc finger protein 558)

Set: 18508997-Table2a
Study: PMID:18508997
Link: http://genesigdb.org/genesigdb/signaturedetail.jsp?signatureId=18508997-Table2a
